Gene list: PMC6547541-13059 2019 1713 MOESM2 ESM.xlsx-Eig UP-Unnamed 29
Species: Homo sapiens
Database: Enrichr library Rummagene signatures
Study: PMC6547541
Set type: gene sets mined from supplementary tables of open-access papers
Resource: https://rummagene.com/

Labelled up (41):
- HLA-DRA (major histocompatibility complex, class II, DR alpha)
- HLA-DRB1 (major histocompatibility complex, class II, DR beta 1)
- HLA-DRB3 (major histocompatibility complex, class II, DR beta 3)
- HLA-DRB4 (major histocompatibility complex, class II, DR beta 4)
- HLA-DRB5 (major histocompatibility complex, class II, DR beta 5)
- MUC20 (mucin 20, cell surface associated)
- NEUROD1 (neuronal differentiation 1)
- NIPAL1 (NIPA like domain containing 1)
- PF4 (platelet factor 4)
- PF4V1 (platelet factor 4 variant 1)
- POU2F3 (POU class 2 homeobox 3)
- PPP1R14B (protein phosphatase 1 regulatory inhibitor subunit 14B)
- PRSS22 (serine protease 22)
- PSME1 (proteasome activator subunit 1)
- PYCARD (PYD and CARD domain containing)
- RAB26 (RAB26, member RAS oncogene family)
- RCC2 (regulator of chromosome condensation 2)
- RGMA (repulsive guidance molecule BMP co-receptor a)
- RGS11 (regulator of G protein signaling 11)
- RGS3 (regulator of G protein signaling 3)
- RHBDF1 (rhomboid 5 homolog 1)
- RILP (Rab interacting lysosomal protein)
- SFRP5 (secreted frizzled related protein 5)
- SIGIRR (single Ig and TIR domain containing)
- SLC38A3 (solute carrier family 38 member 3)
- SPTBN4 (spectrin beta, non-erythrocytic 4)
- SRF (serum response factor)
- SV2A (synaptic vesicle glycoprotein 2A)
- SYT7 (synaptotagmin 7)
- TAX1BP3 (Tax1 binding protein 3)
- TESC (tescalcin)
- TMEM63A (transmembrane protein 63A)
- TMPRSS3 (transmembrane serine protease 3)
- TMSB4X (thymosin beta 4 X-linked)
- TRIM6 (tripartite motif containing 6)
- TRIOBP (TRIO and F-actin binding protein)
- TSPYL2 (TSPY like 2)
- TXN (thioredoxin)
- UNC13A (unc-13 homolog A)
- VWC2L (von Willebrand factor C domain containing 2 like)
- WFS1 (wolframin ER transmembrane glycoprotein)
